Organism: Homo sapiens
Source: ChEA3 tissue library, innate immunity
Content: genes co-expressed with the factor in samples of this tissue

Co-expressed genes (300):
SLC3A1, GRAMD4P3, PGBD4, HMGN1P14, RP5-994D16.11, Z97634.3, HNRNPA1P54, ERBB3, MINAR2, TRIM72, RP11-93O17.2, RHD, PLPP2, SLC24A2, CYP3A5, ZNF70, CHST6, NAALADL2, ALG14, RAD54L2, GPLD1, EXPH5, SKINT1L, SPATA17, RP11-111M22.2,
ZNF527, HERC2P5, NEK5, HERC2P8, ONECUT3, PLAG1, CFAP74, SCYL3, CTD-2062F14.2, MTHFD2P1, GJD2, PCDHB1, NOS1, RP11-113I24.1, ASB3, SLC9A4, SPP2, ARID5B, EEF1A1P31, SHOX, AC004386.4, GEMIN6, CRPPA, SPINK9, PGM5P2,
AC008565.1, LIPH, CNDP1, RP11-24B13.2, EYA1, SAG, MCF2L2, AP002962.1, AC006509.7, PLD5, PRSS27, RP11-358L22.2, CEP41, MAB21L3, GSTO2, SHH, MS4A2, TMEM212, SHISA2, ZBTB8B, CDH19, HEPACAM, RP11-324H7.1, PRR19, ZC3H8,
RP11-229P13.2, RP5-928E24.4, H4C15, GDPGP1, CPEB1, SLC4A1, COL8A1, FAM221A, SLC13A5, ZBTB8A, SIX3, ARHGEF26, MYLK3, ZNF688, ZNF66, NEUROD1, EFCAB5, RPS3AP46, ZNF546, REXO1L1P, TRIM73, MANSC1, ZBTB25, RP11-38O23.4, HTN1,
NPFFR1, WDR43, GCNT3, FGF8, RIMS2, CTD-2521M24.4, ZNF26, PKD1L2, TRIML2, ZDHHC15, ANKS1B, DCD, SRGAP1, ZNF486, CHST12, EFCAB12, SLC30A7, FANCD2, MARCKSL1P2, DPP6, NMD3, TOGARAM2, AFG2A, RP11-749H20.3, ZNF268,
OR9Q1, RASEF, COMP, AC008914.1, TTLL5, MARVELD2, KAT7, FBXL17, FMO3, KCNE4, OR4A14P, MLANA, RP11-354K4.1, BTBD9, TBC1D8B, RPS6KA5, RP11-307A17.2, CCNI2, UBXN6, OSBPL6, ETFBKMT, CLDN11, GSDMB, SULT1B1, MIX23,
PDZD7, FAM107A, CA5A, ATAD3C, CCNB3P1, POTEC, FRK, RNF152, PKP2, RIC8B, ANKRD30B, MARVELD3, PPP1R13L, FBXL18, PDE11A, MGA, AC156455.2, KCNB1, PPIAL4G, STPG1, SCRG1, CCBE1, RBM22P2, KLHL30, ZNF442,
YAF2, CCDC122, PCDHA5, KLRD1, H2BC26, LMOD3, TMPRSS4, ANK3, CLDN4, AC009060.1, CRX, ADAM32, ZNF280B, CDIN1, U2AF1L4, SYT14, TRIM59, CCDC169, DNAL1, MROH7, SENP5, ZNF835, RP11-310N16.1, CATSPERG, ZNF426,
SLC60A2P1, AC109486.1, LCTL, ADAMTSL3, AC073065.3, MGAT4C, PIGR, FAM228B, DEPDC4, CFAP69, ZNF829, ZNF462, RIT1, RP11-154D6.2, SCLY, TSPAN10, CFAP107, HOXB13, C8orf34, ZNF891, SLC35A3, STK31, RP11-628J14.1, METTL8, WDPCP,
GLIPR1L2, WTIP, C4orf36, PLA2R1, CFAP54, CTC-543D15.1, ELAPOR1, SLC4A5, AP006285.1, AP006285.2, TFAP4, PCSK5, LRRC2, UBE2D4, PIWIL3, AARD, PPP5D1P, CYP1A2, PRRT2, SPIRE2, CFAP92, ZNF774, ZNF431, COG8, LRRC74BNL,
SCN2B, FGF13, HLA-V, RP11-325O24.5, CYP4F8, HSD17B2, WDR31, LETM1, TBR1, SLC15A1, KLB, TRAPPC3L, KIR3DX1, PTCHD1, SLC26A4, MC2R, DNASE1, ABCC9, WFDC1, LDB3, GOLGA6L6, FBXO15, KSR2, COL28A1, C12orf60,
CNOT7, IRAK1BP1, ZNF665, AC073333.1, KCNJ6, KIF6, SACK1F, HINFP, TCF23, CTRC, LIX1, ZNF397, GYG2P1, C6orf132, ZNF716, CYP2C9, EFCAB6, FUT2, AL023875.1, ZNHIT1, RPSAP48, FLJ42102, NANOG, BMPR1B, PTPN14

Transcription factor: GCM1 (GCM transcription factor 1)
